vestibulocochlear nerve development
Mus musculus, Gene Ontology annotations

The process whose specific outcome is the progression of the vestibulocochlear nerve over time, from its formation to the mature structure. This sensory nerve innervates the membranous labyrinth of the inner ear. The vestibular branch innervates the vestibular apparatus that senses head position changes relative to gravity. The auditory branch innervates the cochlear duct, which is connected to the three bony ossicles which transduce sound waves into fluid movement in the cochlea.

Identifier: GO:0021562
Synonyms: acoustic nerve development; CN VIII development; cranial nerve 8 development; cranial nerve VIII development
Parent terms: is a cranial nerve development
Child terms with annotated genes: vestibulocochlear nerve maturation (1); vestibulocochlear nerve morphogenesis (6)
Aspect: biological process
Evidence codes: IMP mutant phenotype

Genes annotated directly (4):
- Slitrk6 (SLIT and NTRK-like family, member 6): acts upstream of or within, IMP PMID:19936227
- Npr2 (natriuretic peptide receptor 2): involved in, IMP PMID:30275816
- Chrnb2 (cholinergic receptor nicotinic beta 2 subunit): acts upstream of or within, IMP (results in development of cochlear ganglion) PMID:15788760
- Pou4f3 (POU domain, class 4, transcription factor 3): acts upstream of or within, IMP (results in development of saccule) PMID:12585968; IMP (results in development of utricle) PMID:12585968

Further genes annotated to more specific terms (6):
Atp8b1, Neurog1, Nrp1, Nrp2, Pax2, Tifab
